Organism: Homo sapiens
Source: DSigDB
Evidence: approved drug, PubChem bioassay activity

Targets (9):
- AR (androgen receptor): Ratio Potency (uM) 0.0393847 uM; Potency 0.0477 uM; Ratio Potency (uM) 0.0756242 uM; Potency 0.1188 uM
- CYP19A1 (cytochrome P450 family 19 subfamily A member 1)
- ESR1 (estrogen receptor 1): Potency 0.0007 uM; Potency 0.0047 uM; Ratio Potency (uM) 0.00815772 uM; Potency 0.0085 uM
- MAOA (monoamine oxidase A): IC50 4.29 uM
- NFE2L2 (NFE2 like bZIP transcription factor 2): Potency 26.6011 uM; Ratio Potency (uM) 28.7233 uM
- NR3C1 (nuclear receptor subfamily 3 group C member 1): Potency 9.5205 uM
- PGR (progesterone receptor)
- TDP1 (tyrosyl-DNA phosphodiesterase 1): Potency 14.9631 uM
- TP53 (tumor protein p53): Ratio Potency (uM) 33.4915 uM

Compound: ETHYNODIOL DIACETATE
